microRNA set: MPC1
Species: Homo sapiens
Database: miEAA, miRTarBase mature

microRNAs (2):
hsa-miR-26b-5p, hsa-miR-331-3p
